Organism: Homo sapiens
Source: Enrichr library Rummagene kinases
Set type: gene sets mined from supplementary tables of open-access papers
Resource: https://rummagene.com/

Genes (21):
BMI1, CBX2, CBX4, CBX6, CBX7, CBX8, COMMD3-BMI1, EED, EZH1, EZH2, PCGF1, PCGF2, PCGF3, PCGF5, PCGF6, PHC1, PHC2, PHC3, RING1, RNF2, SUZ12

Gene list: PMC5295425-oncotarget-07-58203-s003.xlsx-Correlation EPHA7 PRC genes-Unnamed 6 EPHA7
Study: PMC5295425
